# PC-MYB1 (AT4G32730) (part 2 of 3)

Organism: Arabidopsis thaliana
Source: AGRIS AtRegNet

DAP-seq targets, PMID 27203113, continued:
AT1G31670, AT5G59970, ATMAP65-6, AT3G42803, AT2G15130, PUB22, AT5G59990, AT1G08985, AT3G57720, AT2G04300, ABCG18, AT4G18335, ACA10, AT1G05240, AT3G51450, AT4G24652, AT3G51110, CYP86A8, TPS03, BLH5, AT2G21980, NPC4, AT2G17860, AGP12, WIP2,
AT2G02870, KAT3, HRS1, ROPGEF6, AT5G48320, AT1G06990, AT4G19430, MIR169f, AT5G18490, AT1G02470, APRL4, LACS3, CCR2, AT4G30090, PUB45, TBL8, AT3G29680, AT4G03823, AT4G29110, AT5G08430, AT1G04140, EXGT-A3, AT3G13370, AT2G44798, AT3G23770,
SYP112, AT3G05165, AT1G21010, AT2G27090, AT2G29679, AT5G05570, AT5G03130, AT3G61117, AT1G01310, ATSPO11-1, OPT4, CESA1, ASF1B, RAP2.7, AT4G20840, AT3G61300, AT1G24360, AT5G21030, AT3G19690, SLY2, TRM14, WOX14, AT4G28260, EXL2, AT3G16530,
AT3G51140, NPC1, AT5G45640, AT1G56220, AT4G07720, AT5G51840, ENODL15, AT1G78865, AT4G03260, AT3G47380, AT-HF, GH9B13, AT1G71250, AT4G12450, AT3G25400, AT2G06020, AT2G15025, GASA1, AT5G41670, CDF1, AT1G52750, AT1G54850, AT2G45040, NFXL1, MIR447c,
SIP1, AT4G08540, DOF4.5, AT3G49142, MIR168b, G3Pp3, AT5G65500, AT3G29300, SBH1, AT3G02120, AT4G28450, MEE59, AT1G17744, AT1G77730, AT2G01680, CEST, AT3G58830, AT4G13470, AT3G44960, AT4G30310, AT4G28564, MMZ3, AT5G07152, AT4G29960, AT1G76994,
MPK19, AT3G23310, ADS4, AT3G59765, OCT5, AT3G01185, HAB1, AT3G16850, AT1G20795, HB30, HAM2, HHP1, MYA1, DAC, AT1G31050, SCRL24, AT3G11160, AT5G02450, SIGE, PP2-B15, AT1G15840, AT4G21450, AT1G27850, AT3G22100, AT4G29103,
AT3G50400, AT3G49150, SD1-29, AT1G50470, APRR2, AT5G06400, PYD4, AT4G28080, HVA22E, FMO, SAG101, AT1G30020, PHOT1, FMO GS-OX3, ALA3, CYP81F3, AT4G36230, AT1G26190, PIP1C, HB25, AT5G45605, AT3G60670, CINV1, FUT6, LAC16,
PEPR1, DHDPS1, CHX16, NUDX25, AT3G23633, NIP4;1, ATK5, AT2G37220, AT4G06534, AT2G20590, CAF2, AT3G22560, AT2G24240, CRK13, AT1G47790, NHX4, AT1G33925, CIPK22, MAP65-4, AT1G07020, AT1G23710, AT3G26670, AT2G13300, AT2G30050, AT3G14205,
TIC, AT1G02600, GRF2, AT5G64110, AT5G19315, AT2G17630, BPEp, AT3G04350, AT3G20380, AT5G11750, AT5G45630, MIR849, AT1G61400, FBA6, AT3G13228, LOX6, AT1G63835, AT3G20430, IDL3, BLH4, PETE1, AT5G16460, AT5G41400, MYB31, AT5G25560,
AT3G62988, AT2G39865, AT2G41670, ATRZ-1A, AT2G39650, AT1G29790, AT3G04855, AT4G00300, SUC1, GLIP5, AT3G32389, AT1G20920, TAS3, CYP71B18, CYP71A14, NADP-ME4, DGD1, AT3G26510, CYCA1;1, AT1G20800, ATSYTF, AT4G00695, AT5G16800, GXM3, RKD1,
AT1G25510, AT1G44940, PIL6, AT4G11385, AT1G72620, AT1G43245, AT1G30130, AT4G28830, AT3G55870, AT1G04900, AT1G19230, AT2G46170, CSLD4, CSY3, AGP18, AT2G44420, TEL1, AT3G22570, AT3G09250, GT18, AT1G26930, AT2G38090, A/N-InvC, AT1G75490, WRKY75,
VPS26A, AT5G41110, AT3G51265, AT5G49665, AT1G75388, PI-4KBETA2, AT1G49570, AT3G56310, TRP1, MIR863, AT1G70505, AT1G77200, AT3G15700, AT1G27030, BGLU44, AT4G21730, AGO10, ATK3, BZIP9, HVA22J, AT2G40390, AT4G37690, CHX23, AT4G35295, AT1G64405,
AT2G18245, WRKY39, AT3G60660, GEA6, NRPD1A, LHT1, NAKR2, AT2G14378, SPP, LHCB4.1, PnsL3, PIN4, RPL24A, p24delta5, CYT1, AT1G07210, AT2G11190, AT5G03795, SWEET4, AT2G23060, AT3G45955, AT3G21351, PTAC15, AT2G18570, AT5G60945,
AT2G22760, RALFL29, AT2G24255, ROPGEF3, AT5G01750, RST1, AT5G03140, PME5, AT3G05810, AT1G19900, WVD2, SE, MC5, DES-1-LIKE, PR4, P4H13, AT1G21480, AT3G15604, AT3G55700, AT2G25150, CRK34, SRS7, AT1G04680, ABS2, AT3G48940,
AT3G10970, AT1G49740, AT4G16850, AT1G47317, AT5G08720, AT5G62570, FAB1D, AT2G17110, AT4G04760, AT3G62570, AT4G01460, AT5G56075, AT5G11027, AT1G18550, AT3G03000, AT5G28285, AT5G48500, AT1G23070, AKR4C10, GCS1, NAC099, AT5G10900, OTP80, AT4G22240, EDS5,
AT5G16960, AT5G45510, AT5G49220, AT1G68360, LACS9, CRK4, AT4G14900, AT3G24420, AT5G26100, AT3G49490, AT5G23930, AT2G06845, FOP1, AT1G70570, AT4G33160, AT5G25615, AT5G53610, AT3G12835, AT2G41870, AT2G32160, AT3G27100, AT1G05140, PAC1, AT5G57950, CYP735A2,
CYP707A1, UBC10, AT1G55660, AT5G17725, AT1G62450, AT3G13950, TAF11, AT5G14230, AT3G53611, AT4G36945, TRB1, CYP94C1, AT5G36210, ELP, AT3G55390, WNK5, AT1G02270, AT2G27389, AT4G13330, AT2G29040, AT1G35365, AT4G11175, AT3G49930, AT4G03965, RBL7,
ILL3, BEH2, KCO3, CNX1, AT3G58920, AT3G63020, ZDS, ABCB17, AT3G18560, SRS4, AT1G60010, AT1G70960, AT1G33910, AT4G08695, AT1G78230, AT4G23820, ENT7, RBL1, AT3G26140, AT2G16594, CYP86C1, ASL5, HCA2, BPM3, AT5G06265,
AT1G66345, AT1G30795, AT5G60700, SNAP30, AT4G37080, AT4G39700, NAC077, AT1G58602, AT5G26630, AT2G28620, AT2G36560, ARA12, AT5G27560, PYK10, NdhU, AT2G39518, AT5G28150, AT2G22821, AT3G16175, AT1G47370, PPI2, AT3G04210, AT1G22460, AT5G49380, AT4G18950,
AT5G64120, NRT2.3, AT4G24370, AT3G12050, TRM10, AT2G45360, AT2G43690, CYP94B2, APC10, PDIL1-4, AT3G22530, AT5G22430, scpl30, AT5G35970, AT2G22900, IRX12, ACS9, MYB76, AT5G48460, PSAT1, GLR2.4, AT4G37895, HMGA, AT2G36402, AT3G15960,
AT1G50660, AT3G15518, AT1G06120, AT3G15630, EDA40, AT2G35260, AT2G45910, AT1G69910, NHL8, AT3G63006, AT5G16990, ROPGEF14, AT4G29360, AT5G44440, AT1G72810, UMAMIT40, AT3G14340, LRX2, AT3G42251, AT5G18990, AT5G11620, AT3G20150, APK, OFP7, DPL1,
NF-YC7, SCPL45, AT4G28430, AT5G38240, WRKY48, ABR1, AT2G30320, RL5, CHIL, AT5G38500, MC4, AT2G30940, ETFBETA, GDU1, AT2G18220, CWINV5, DEG11, AT1G53610, AT3G01820, AT5G10235, CYP90D1, AT5G02940, ARD3, AT5G01350, AT2G16210,
CAT6, TPPF, AT2G44970, MRH1, WRKY25, AT1G31720, AT5G39000, AT3G08980, LysoPL2, AT5G24990, AT5G67050, AT4G11910, BGAL1, AT5G02690, QRT3, AT4G26790, MIR166f, PAL1, AT1G20135, AT4G14970, AT1G53340, Tic22-IV, AT4G31115, AT5G47060, KT2/3,
AT3G24330, RD28, ASY1, AT5G15620, AT1G19110, WRKY31, POLA2, AT4G39200, AT4G01810, AT5G14730, AT1G49580, MAT3, AT1G22610, AT4G11550, AT5G22870, AT5G06755, AT3G48460, THFS, AT1G65110, GSTF12, RGE1, AT5G11090, TET10, AT3G46345, RRG,
AT3G28480, CML42, AT2G04150, RECQL2, AT1G16170, AT1G08220, AT1G06630, BIA1, AT5G12070, DCAF1, MYB116, AT5G16730, UBC19, AT5G51180, AT1G30720, POK, GIS, SK 11, GH3.9, TPK1, AT2G07811, BNQ2, AT3G60961, AT3G18845, IAA14,
AT1G26773, AT1G11055, MBR2, AT5G58830, AT1G35435, AT1G22470, AT3G29185, WRKY69, ALF5, AT4G39860, AT2G17960, AT3G01620, TPS2, CDC20.3, AT3G54750, AT3G19020, AT5G10946, AT5G55830, AT1G14170, AT1G12340, GRP14, AT4G29590, AT5G43530, bZIP4, AT5G11020,
AT1G28160, AT5G66455, AT3G02960, ATCRT1, MIZ1, HSFA9, AT5G63180, YUC10, AT1G66480, AT1G60320, AT1G79060, CDKB2;2, AT4G22753, AAE5, VLN4, AT1G78640, AT1G30690, ERF73, AT4G11405, AT3G21140, AT1G49730, NRT2.2, AT1G66800, ORC2, TAF13,
HMT-1, AT5G24970, AT4G11213, AT2G24130, CYSC1, KAN2, PYL11, ABCB19, AT4G36700, TIP1;3, AT1G76610, AT1G05805, AT5G28910, YUC1, AT4G34660, AT2G35612, AT3G24230, CHX17, HTA7, GAMMA-TIP, ESP, AT5G44410, AT2G36325, KCS4, TIC110,
AT1G78520, KMS1, AT4G17140, AT2G38100, SAC8, FLS3, AT3G45210, AT3G57500, NPSN13, AT2G26050, AT4G06674, AT3G13590, HERK1, AT3G44850, AT3G61490, AT3G04360, AT5G53260, AT1G42450, AT2G02750, AT1G35830, AT3G45940, BOU, SBP3, CIPK21, AT1G69350,
AT4G09965, AT4G15740, BSH, PRK1, AT4G32860, AT5G43930, AT1G18990, AT4G08028, MYB3, sks9, CRK, AT1G03070, ARGOS, AT1G14600, NP3, AT4G16765, GPAT5, AT1G78030, AT5G57655, scpl16, AT4G13370, RAD51C, AT5G28310, AT1G69360, AT3G01830,
CHX21, AT1G23910, SPL1, AT4G02420, AT1G11112, AT4G22250, AT2G03565, AGF2, NIA2, COAD, AT1G30090, MYB6, ARFA1B, AT2G27535, NET2B, AT5G20225, AT3G44080, AT1G02405, KMS2, ASA2, AT4G16790, AT1G09880, CAD6, AT5G62300, MIR404,
AT5G04480, Tudor2, AT5G56480, AT1G06960, GATL10, AT3G11930, AT4G37553, AT5G19030, AT3G14075, HB22, AT3G20015, STS, AT1G30070, NIT3, ERF110, EDA18, AT3G02510, AT2G45780, PEN2, TH1, NUC-L1, AT4G28740, AT4G19740, GRF8, CKA2,
BGLU35, DAR5, ST4B, PRPS20, GAD4, AT4G36790, AT1G11230, TPS1, DEG14, AT5G50450, AT1G18191, MYB64, AT1G05380, ACD1, AT5G54045, AT5G40470, AT4G13600, AT2G12670, AT1G35181, AT3G03828, AT1G17200, AT5G40720, AT4G11300, AT4G29276, SCRL12,
AT2G32415, AT5G02540, NGA1, IDH-VI, AT1G24640, DGL, AT5G18500, RPT6A, AT2G25312, FLP, AT4G25870, AT5G59700, PGDH, AT3G51290, AT1G67530, AT3G43270, BOR1, HSP17.6A, IDL5, AT5G64850, AT5G19190, AT2G25120, G2484-1, HEC3, MYB94,
AT3G55672, SDG37, AUR2, AT1G72416, GSTU27, PCNA1, UBC22, AT2G43210, LrgB, AT1G22040, TMT1, UCH3, AT1G14260, AT1G50650, AT2G22460, GTE7, AT5G38275, AT1G72180, AT3G46280, PGM2, AT4G38080, ABCI20, LPPbeta, AT2G04100, AT5G40830,
MAPKKK17, AT1G52990, IAA5, AT1G05040, XBAT33, AT3G42545, AT5G03495, AT5G28200, AT2G05960, AT1G23690, AT5G52130, AT4G36080, AT5G27770, AT1G04880, UVI4-LIKE, GolS2, PUB12, CLE40, AT3G21940, AT3G45420, AT5G53310, AT2G21720, AT4G20230, NET1C, AT3G63445,
ABCG23, AT1G10385, AT5G40620, sks11, TCP15, PRS3, AT5G13030, AT4G13611, AT2G31800, PPa1, AT5G42760, SAMDC, AT2G14760, AT2G15170, AUR1, AT4G39040, AT3G57030, AT1G77610, AT4G01530, AT5G27715, SUVH1, AT1G22490, AT2G35470, AT4G21895, AT1G17360,
DAW1, AT4G04480, AT5G35605, AT1G09310, AT4G05091, AT3G21680, AT2G20550, AT1G28140, AT2G47790, UCNL, AT4G39600, COB, AT4G36520, AT3G44710, AT4G36648, NRPD2B, AT4G39675, AT4G08145, AT3G61610, TCH2, CYP705A20, AT3G26610, PFA-DSP5, AT4G30350, AT5G46500,
UMAMIT45, AT1G44920, SFP1, AT2G30670, RL3, AT1G50570, AT1G22110, MLP328, AT1G70420, AT1G61610, AT3G26235, WIT2, JP630, AT5G05598, AT2G23970, AT1G09794, TWD1, TEM1, EDA35, MYB39, PLE, RALFL30, NUDX15, IPP1, AT3G26950,
AT2G37050, AT5G40310, AT4G39060, CRF2, AT3G16350, AT1G32600, AT5G28996, AT5G34920, AT3G21338, AT5G25990, HVA22H, AT5G24170, HSFA7A, GPAT7, AT2G01820, AT4G17940, AT4G36500, AT4G32295, AT1G11265, AT1G73850, AT2G21630, AT5G66330, AT1G49900, AT2G18560, AT3G48060,
AT4G00305, TRM27, EXPA7, AT3G21755, AT1G16790, PME61, CYP81D3, AT5G45276, DAD1, NCED3, AT1G61575, RK3, AT3G14431, AT3G14760, AT1G69790, YUC11, AT1G51670, AT4G05160, AT3G54740, AT5G49690, EMB3129, NAC047, AT1G70640, AT1G04171, ECT10,
AT3G12850, AT3G09980, AXS2, NRP2, AT1G65940, AT3G48210, AT4G01230, AT1G53625, AT5G11250, AT4G39795, AT3G27965, AT3G04545, AT5G24890, AT3G22415, ECT11, AT3G22040, AT2G41890, RAB28, ILL2, AT1G17147, BCAT-2, AT3G43520, FUT4, 4CL8, ENT6,
AT5G43310, AT2G43120, AT1G24600, AT1G63100, HAC5, AT2G30310, AT3G43430, AT1G65810, QUL1, AT3G52302, AT2G36540, OBE1, PP2CA, AT1G16630, PES1, EMB1241, AT2G21520, AT4G25707, AT2G01990, AT5G01420, AT4G02320, AT3G14880, GH3.3, RR22, AT1G64270,
ALA2, AT5G53410, AT5G44590, AT1G14590, AT1G14710, ATM1, AT4G01610, AT1G66850, AT3G50350, TTL2, NAC073, AT1G44286, SCRL21, AT2G18590, AT1G03240, AT1G56605, AT5G51630, AT3G56370, LCD, AT1G27660, CSLA11, ADR1-L2, LEC1, RBOHD, PLP3a,
BCCP2, AT3G17460, Hsp70-2, DD18, AT2G43140, AT3G46190, AT3G44100, AT1G62070, CPK29, BGAL16, OXA1, AT3G05390, PSY1R, AT1G11690, TT12, ERF6, AT2G31425, AT1G78400, TAP46, AT1G35270, HDG11, AT3G30300, PPD6, AT4G32800, PIN5,
AT4G02010, AT5G57670, AT4G16240, ZIP6, AT1G80831, WRKY42, AT5G59460, AT3G46901, AT1G78720, AT5G07800, AT3G29431, CDC27a, AT1G29240, AT2G44820, AT3G43410, Y14, BXL1, AT3G45577, SNX2a, FBA4, GLP7, TCP3, APL, AT3G46870, AT1G05835,
BRU6, ABCG21, AT5G23390, NAS4, AT5G54240, AT1G78040, AT3G53550, AT4G38070, AT5G67390, AT3G17080, AT1G23790, AT5G16210, AT5G53895, AT3G19680, AT3G27970, AT1G54540, AT4G37250, AT1G02770, AT3G53320, AT5G09760, WAKL3, AT4G11040, AT3G13672, ATSAC1B, GSTU5,
AT1G12460, AT5G61570, AT2G13920, MT1B, AT4G19910, AT3G44400, AT1G62310, HIPP25, CYP702A2, AT4G30130, AT5G37380, AT3G25590, AT4G02410, PHR1, PGP1, AT4G38660, AT5G57535, AT1G66070, AT3G09760, AT2G37140, AT1G03180, AT5G60530, AT3G21690, TT1, LEW3,
AT3G28540, PRX52, AT3G29786, AT1G48750, SESA5, AT5G49138, AT2G05410, AT5G54700, AT1G22180, AT2G29180, AT5G24760, AT3G18450, AT5G17280, NIT2, AT1G76910, PLA-I{gamma}1, PSAE-2, AT3G05860, BLH8, AT5G26015, AT1G57590, APPR6, AT1G46840, AT5G44400, AT1G04990,
AT1G73490, DAN1, AT1G70500, CIL, AT5G33300, AT1G76020, AT1G48980, AT1G61090, MYB34, AT3G08610, AT4G27415, MSH7, CYCB1;4, AT4G29033, CNBT1, CRK11, AT2G07100, AGP20, CAB2, AT5G27550, AT2G41451, BBX28, emb1644, NHL25, RPP4,
CLE5, CYP79B2, UGT71B8, AT5G63145, PD1, AT4G00350, AT5G04170, LSU4, AT4G01890, RIN4, PTB2, FLA11, ROPGEF8, PANK2, AT2G15220, YSL6, RLP56, AT2G17695, SGR5, AT4G08170, AT5G39010, ERCC1, AT2G40230, ERD1, AT3G60980,
SOS5, AT2G40720, AT3G14320, MSRB7, AT1G54050, TYRDC, NF-YA5, MLO13, AT1G27000, CYP709B2, MIR417, AT1G16660, IPT8, AT1G78850, AT1G04470, AT1G77660, AT3G47150, AT5G08139, scpl21, AT3G07010, AOC1, AAE12, 3xHMG-box1, AT1G73810, AT1G69526,
AT1G70770, AT3G61111, AT4G05230, SBP1, ERD14, AT3G27500, AT4G26120, AT1G55280, AT4G03370, AT4G18860, AT4G22640, AT4G33070, iqd32, VAMP726, QS, AT1G07560, AT1G75800, AT5G19050, AT4G27270, PXY, AT5G02070, LHT7, AT5G59930, AT5G13350, FP3,
AUX1, AT2G34140, SDD1, AT5G53100, AT2G36970, AT1G62950, AT4G10150, AT1G53930, AT2G39240, TKI1, AT5G03660, AT1G27550, ATNTH1, PIN3, UGE5, AT1G07660, AT1G26762, AT5G04960, AT1G06250, AT3G61820, AHL19, IREG3, HB18, AT3G57380, AT5G24050,
AT1G33835, AT5G63930, AT1G59833, AT1G69760, GL2, AT1G53060, EIF4B2, AT5G54880, SWEET10, AT5G42510, PPC2, AT5G35690, ALPHA-SNAP2, AT1G06149, AT5G14560, AT3G17020, LOL2, AGL61, AT2G25964, AT1G10330, SDG2, AT2G43795, AT5G06060, MEE21, AT2G16750,
CYP71A18, AT1G20680, LRR XI-23, AT1G27200, AT3G06630, AT1G66210, AT5G65166, NSI, ACL5, ROPGEF2, AT1G67570, PUB29, AT1G69981, AT1G49230, AT1G30660, BBM, AT2G23210, AT3G57600, NAC086, AT1G53025, NPX1, AT3G21210, TUA2, ADT2, AT3G61660,
SCRL11, AT3G12900, AT3G51210, AT3G06410, DOGT1, AT2G42490, AT1G22720, BUBR1, AT2G26380, ENODL9, OASC, SIP3, VIM2, TIR1, ANX1, AT5G32450, AT4G28290, AT5G62460, KEA3, UGE1, AT3G44760, CIP8, ABCG32, AT5G01160, GEX3,
AT3G06840, AT1G21500, BZIP27, AT4G35510, AT2G21530, AT4G28840, AT1G05785, DCP5-L, AGP27, AT3G57120, AT2G44240, AT1G50450, CCR3, ABCI18, AGP25, MEE26, AT5G54940, AT5G48900, RMA1, AT4G21445, CCC1, TADA, AT3G10116, ERF7, AT5G48360,
ACS10, AT5G17795, AT5G64100, BRD4, MES10, SERK1, NAC028, CPK18, AT5G51500, AT1G62770, CYP78A7, AT4G20430, AT2G05330, AT2G02023, AT5G03700, AT4G05310, MTPA1, MAF1, EXPB2, GLX2-1, AT5G01250, PUCHI, AT1G32172, PDV1, AT3G28370,
PDK, GRXS13, AT5G48655, AT1G09010, AT2G42310, ATC, AT4G36170, AT1G21320, AT1G77992, AT2G43110, AT5G11070, PLC2, AT5G15400, HCF101, GATA1, AT5G01390, UBC25, AT3G42316, CCH, AT1G77810, AT4G03610, AT5G47030, AT1G51860, AT1G11175, AT1G48325,
MIR157b, AT1G72700, AT1G07550, AT1G56230, PAP28, AT3G17620, EBS3, MLO12, FUS5, AT1G44740, MYBL2, AT3G01690, AT5G11930, FTSZ1-1, NGA3, MAM1, AT1G30830, KCS5, AT3G31422, EXT4, AT2G15100, AT5G64790, RHS8, AT3G07280, SDH2-2,
AT5G52180, AT5G19700, SAM-2, AT3G29260, PRP1, AT5G16450, MEE8, GATA4, AT4G37240, AT2G14550, BGLU31, AT5G45350, cwINV6, AT1G16550, BSU1, AT3G29170, AT5G46595, AT1G66090, CYP705A1, AT5G63100, AT3G47965, LHCA2, AT3G03920, AT2G43540, AT5G39900,
AT5G49750, AT3G13010, AT5G59613, AT2G03260, PAP15, AT3G50340, TOPII, PDH-E1 ALPHA, CYP71A19, MYB57, AT2G41550, AT4G22960, AT5G42170, AT5G17820, ENODL3, PDLP7, AT5G38210, PUB38, AIM1, AT3G50590, AT5G48465, ABCG34, AT4G37022, UNE18, LBD15,
GAMT2, AT5G11310, TINY2, AT4G31330, AGL17, AT1G62530, AT2G43740, AT5G53940, AT2G41178, TPX2, AT3G28670, AT1G31100, SYP111, AT3G18930, AT1G21920, PUB25, AT4G11400, AT4G23364, LBD24, PIRL2, AT4G16610, WRKY11, AT1G01320, DIR5, IGMT1,
CRK41, SBH2, KP1, AT4G12290, AT5G43260, AT5G04700, SWEET1, AT3G31068, emb1579, WRKY58, HMG1, AT1G28090, AT4G36791, AT5G53600, RABG3d, AT4G05540, AT1G28250, CPSF73-II, RUG3, AT1G62270, IQD26, SRX, PERK4, AT2G16760, AT1G71970,
AT1G56630, WRKY7, AT1G52200, AT1G14250, AT1G03610, GATL3, AT4G33930, AT3G62650, AT2G44310, GXMT1, BEH3, AT5G62550, AT5G56590, AT1G66910, MPK3, AT3G57990, AT1G22403, MIR160a, AT2G43386, AT1G22030, AT2G34315, PRS, AT5G38920, AT1G63810, AT1G19170,
RR12, AT5G49040, PRT1, RABA4B, MLO6, TCP17, BRI1, AT1G19970, AT3G02650, TIFY10B, AT5G48560, AT1G34042, AT5G23027, AT2G29780, AT5G04238, AT3G60180, AT4G40070, AT4G21620, AT2G28605, EXL5, AGO3, PP2-B5, AT1G14730, sks10, AT1G61550,
AT3G45180, AT5G48110, UBC5, CDF2, HAP2, BZS1, AT3G43315, MLS, AT2G05025, LAS1, ASN3, AT5G60553, AT5G26600, AT3G03550, AT3G25700, AT5G18550, AT1G19500, HAK5, AT4G13840, AT3G57850, TON1A, AT4G15860, AT1G43810, AT5G01849, AT3G15350,
AT2G17477, ALF4, AT2G04050, AT1G55650, AT4G15140, AT1G62890, RPL9, AT1G77150, PME44, PHS2, AT5G25550, GC4, DFL1, AT1G67600, ARF9, AT3G12870, AT1G70900, AT2G46787, CYP86A1, emb1379, AT5G39020, AT1G35630, FH6, IPT5, SAG29,
AT4G12490, AT1G50720, AT5G67000, AT1G67300, AT4G01455, AT5G01320, AT5G57700, AT2G34930, EBP, AT1G76290, AT4G12900, AT5G61360, AT2G47310, AT3G25280, AT1G22170, AT4G29260, AT4G17840, GGPS4, AT1G61920, AT1G32460, TRI, RD22, AUL1, PHT1;8, TLP7,
KU80, MIF3, BNQ3, FUS9, AFP2, AT1G48090, AT3G19100, AT1G61590, TCP11, PSAD-2, TSA1, ASA1, CSLA02, EHD2, CLO4, ALDH11A3, PPC4, AT4G34730, AT3G30790, HUB1, AT1G54700, RECQ4B, PIP, AT1G72130, AT5G22820,
OSM34, AT4G04120, AT1G01471, AAE3, NVL, AT3G11150, AT4G33865, AT1G13000, MYB98, ABC4, WRKY61, VTE5, AT2G35850, AT2G35945, AT5G53830, AT4G12520, AGL82, AT4G32610, AT3G10090, DEAR2, AT3G61118, AT5G39880, AT1G53600, AT3G54060, AT1G04425,
AT1G07190, AT3G55140, AT1G26680, AT2G18690, MUB6, AT3G47230, ABCG2, AT1G66460, GUT15, PUM12, UGT78D1, GLR2.1, DL1D, NAMT1, AT3G03130, PROT2, ELO3, AT5G51812, AT5G14700, AT1G66020, AT5G03345, AGL54, AT5G24650, NTL8, AT2G43160,
AT4G29950, CYP76C3, AT5G41900, SDR3, AT4G19410, AT3G16851, FUT8, LSH8, AT1G12080, CRN, AT1G76640, AT3G58330, AT1G49870, AT5G22580, MES5, PFK7, AT2G46150, AT2G24580, AT1G73620, AT1G11670, AT4G04960, AT1G64470, AT5G06634, AT4G11340, AT1G70518,
SWEET13, SYTD, AT1G23240, AT4G23000, AT5G11830, AT5G35460, MYB87, ST2A, AT4G02140, AT4G10320, CYP708A2, QWRF8, AT3G04500, AT3G25950, AT2G19200, FAP2, AT3G45410, ERD6, AT1G70390, AT5G65676, AT3G26750, PUP8, PKT4, AT1G05291, AT1G06360,
AT1G79620, SK4, AT3G49307, AT2G34810, NRT1.7, AT4G04520, KRP2, AT5G50805, AT5G01760, AT5G64552, AT1G68140, AT4G14930, SK6, AT5G25100, TGA1, AT2G45230, EXO70D3, CAX7, EDE1, AT1G59800, AT2G26720, BOP2, ERDL6, AT4G00124, AT1G26720,
AT2G03240, ABCC14, AT1G22520, TUA3, HIS1-3, MYBR1, AT2G44230, AT3G10460, AT1G19000, AT1G68410, GLR2.7, AT1G71680, HMA2, AT1G67645, AT5G19290, AT3G60647, AT3G24840, LCR31, AT1G03200, LBD23, AT5G01090, PORA, SWEET11, RTNLB3, GRI,
AT5G54585, RLP15, OZF2, AT1G44890, MCA2, KAO2, AT1G12100, GolS10, AT4G16745, AT1G34570, NIP6;1, AT5G66950, MAN7, NSP4, AT1G05250, AT3G15800, AT5G54530, EMB3136, SRD2, ALDH10A9, AT3G29255, ATS3, AT2G25530, WIP3, CPT,
AT1G02575, GSTU25, AT1G19830, AT3G26730, AT5G55840, AT1G73400, AT2G20030, AT1G13840, GATA2, AT1G62210, AT4G20095, AT5G28050, NFS1, BOA, AT4G36970, PRK3, AT1G06148, AT3G18600, AT1G18910, AT4G14240, AT4G03505, OBP2, HAT22, AT1G08230, CYP71A27,
MPK2, AOC3, AGL62, AT1G20370, CESA10, NIP2;1, AT3G12410, AT3G52561, AT5G65900, CSLB04, LOX5, AT2G26695, CYP79F2, GALS1, CIPK4, AT1G44830, NPC5, POK2, AT4G12810, POR C, CKX4, CML38, AT5G22310, RGL1, AT5G25270,
AT3G60680, AT3G13965, AT1G04570, AT2G12400, AT3G05470, AT1G66220, BAS, AT3G57420, ATMPK13, MRH6, IDD2, AT4G20730, AT1G04320, AT5G37478, AT2G31035, RPF2, AT1G52720, CYP71B25, ABCG37, CTEXP, AT2G45630, PUP19, ABCG28, AT1G10020, FD,
MIR156g, AT4G08460, PBP1, AGP1, AT3G19184, AT1G73660, WRKY15, AT3G50620, AT3G01630, AT1G03710, AT1G47860, AT5G50335, HAI2, AT4G13505, MDAR6, AT1G52100, AT2G47380, AT5G19172, AT5G36185, AT1G04000, AT2G06025, AT3G09375, CYP716A2, AT5G56310, AT2G05755,
RHA3B, AT2G32020, AT5G42370, AT1G28570, PSK4, AT5G24460, MIR166d, AT3G52527, RGF5, AT4G00413, AT4G38050, LBD2, AT3G53840, AT2G46780, AT3G26115, AT1G32930, RLP21, AT2G38260, GLK2, FACE2, AT4G31350, AT1G48040, HSP60-2, NF-YA3, NOI,
AT3G08870, TI1, PHYC, AT3G07250, NHX1, FRUCT5, AT1G72190, TPPI, GAUT11, AT5G38750, AT4G00955, AT5G47440, AT1G33550, HA11, SSL1, AT3G29070, ATDUF1, AT5G47550, AT5G16453, SKIP1, AT1G76980, AT1G76880, AT1G33850, PEPC1, GSK1,
LPPepsilon2, BGAL7, AT4G14160, AT3G26134, MSS1, PIP5K6, AT3G61829, GATA16, CHX10, ATM2, UGT78D2, RAB18, AT1G29980, AT1G05220, AT2G31930, BARS1, AT5G66390, AT2G16895, AT3G21933, AT1G20170, AT5G66770, emb1703, AT1G77746, AT2G43880, OEP37,
WOX7, PLPB, AT1G75400, AT3G30680, AT5G25300, AT1G07710, AT5G02021, AT2G39980, MEE9, AT3G56360, AT4G10680, ARI3, IRX14-L, AT5G03600, COBL10, GATA9, TRM26, AT5G18910, ADF1, AT5G50740, AT4G37710, AT5G16010, AT1G73350, AT3G44805, EXPA12,
AT2G33300, ATPC2, AT1G72880, AT3G50170, AT2G46662, AT4G28230, AT1G20490, UGT72E2, AT1G43005, AT1G48430, AT3G32035, AT1G32760, LSU2, AT4G33850, AT2G41380, AT2G42110, AT5G14860, AT5G08630, AIR12, RPS1, AT2G27460, PRK6, AT1G04684, AT3G44870, AT2G28370,
AT1G77330, AT5G46090, AT2G06950, ATM, TPPE, bHLH071, Cand3, CDS5, COR15B, AT3G28611, UVR3, AT5G47250, AT1G72290, RbcX1, TBL19, AT3G04330, BGLU45, NAT8, AT1G65050, AT4G16451, VTC2, AT1G79570, WRKY62, PRF5, ALG10,
GDU3, AT1G11410, ASD2, AT1G14190, AT2G22482, CPK32, AT5G35580, HPR, AT3G05620, GLTP1, PLDALPHA3, RIC6, AT3G50695, BIN2, AT1G53645, AT1G10220, DIN10, AT1G32420, AT3G17270, GAMMA CA3, AT2G46192, YSL4, AT5G51580, AT5G23480, AT3G06770,
iqd15, AT2G46670, WRKY55, WNK10, AT1G75580, AT1G55365, ORP4A, NFC5, P5CS1, UGT84A2, AT4G15830, AT4G08867, AT1G16320, GPDHC1, AT1G54010, AT1G67340, AT5G07980, AT3G06330, AT4G32350, AT2G01840, AT3G03670, AT4G19440, AT1G54440, AT1G02813, SADHU3-2,
EXPA1, AT1G18130, BCDH BETA1, EARLI1, UPB1, AT1G73602, SNL4, PERK6, AT3G15860, AT1G35220, SHA1, AT2G28660, CYP71A24, AT2G20298, DUR3, AT5G27990, LBD20, AT2G25770, LHCB3, AT3G15900, AT3G10350, NEDD1, AT3G22410, AT2G45940, AT2G22088,
AT1G50000, AT2G46995, AT3G16300, NAC062, bZIP42, RFC3, AT1G69140, AT4G14230, CMPG1, SHT, AT2G26030, ADT4, AT4G07965, AT3G20930, AT4G02000, EMB2217, AT2G02700, MEA, AT1G69890, AT1G67238, AT1G70020, AT3G18190, AT1G44780, AT3G29768, AT5G46310,
UTR3, WRKY4, AT4G18450, AGL26, AL1, sks12, HFR1, PCL1, AT4G16750, SEC14, AT4G20250, AT4G36245, AT3G59540, AT1G22350, AT1G64583, AT3G10030, AT2G23270, AT5G47490, AT2G44280, AT1G32225, AT3G28770, AT5G27700, AT4G24070, AT5G20790, AT5G03820,
SEC10, AT3G21290, AT4G18820, RPS5, AT5G43210, AT3G61980, AT5G16110, ALY1, AT5G38300, AT2G38304, E13L3, TUA5, AT5G41420, AT5G14720, AT2G39630, AT1G02391, AT1G69252, MAPKKK20, AT5G65660, AT5G01130, PDE329, AT4G35380, AT1G24485, AT2G39430, AT4G11970,
AT5G22340, AT4G02655, G6PD5, AT4G28000, AT4G33960, AT1G20970, DXPS1, AT3G13350, DL1, AT2G27080, MIR865, AT1G62301, AT4G18380, GSTU9, LOX2, PGIP1, DML2, AT1G09160, FTSH8, AT2G33390, AT2G18162, AT1G05920, AT1G41860, AT5G07572, SIP2,
AT3G49190, AT1G68340, AT2G19910, AT3G26000, NAT7, AT1G52780, NUP1, AT5G11580, MSL2, ORP1C, NSP5, HIPL2, GPRI1, CESA4, AT4G20000, AT2G21430, FLP1, HIR1, IRX14, AT3G21620, AT3G59110, LYM3, AT3G52800, VGDH1, AT1G34545,
AT5G66820, AT2G31432, MYB22, AT2G19806, AT4G13230, AT4G13285, IAA28, FLA2, AT4G23680, AT3G29690, AT2G32885, AT5G50290, AT1G66290, AT5G65305, AT2G06830, AT3G05400, AT4G32272, AT5G37690, AT4G16330, AT3G17155, AT5G49215, ftsh9, AT1G80060, AT2G42180, c-NAD-MDH2,
AT3G25610, AT5G54400, AT3G06710, AT3G57460, AT2G03500, FUS3, AT2G24110, AT3G11690, AT3G60200, AT2G43460, AT5G03377, AT1G34470, AT5G46720, AT1G66475, AT3G02010, CTF18, AT2G41710, AT4G35730, AT3G61270, AT1G56640, AT5G56050, AT2G09990, AT3G10180, ENODL14, AT4G16640
